Organism: Homo sapiens
Source: Alliance of Genome Resources disease annotations
Evidence codes: IAGP association of genotype and phenotype

Associated genes (2):
- COL4A3 (collagen type IV alpha 3 chain): implicated, IAGP
- MYH9 (myosin heavy chain 9): implicated, IAGP PMID:12500226

Disease: Alport syndrome 3A
An Alport syndrome that has material basis in heterozygous mutation in the COL4A3 gene.
Identifier: DOID:0110032
Synonyms: ALPORT SYNDROME, AUTOSOMAL-DOMINANT; ATS3A; AUTOSOMAL DOMINANT ALPORT SYNDROME; autosomal dominant Alport syndrome 3A; renal failure, and sensorineural hearing loss
Parent terms: is a autosomal dominant disease; is a Alport syndrome
